# Asxl3 (ASXL transcriptional regulator 3)

Organism: Mus musculus
Source: ChIP-Atlas target genes
Method: ChIP-seq peaks within 1 kb of the transcription start site, averaged over public experiments; at most 1,000 genes are listed

Genes ranked by mean peak score (631):
Hnrnpa2b1, Cbx3, Timm22, Harbi1, Atg13, Rad51ap1, Ferry3, Dagla, Fbxo8, Cep44, Gpr137, Bad, Telo2, Brpf1, Armc8, Ddx17, Cmss1, Slc39a10, Ggnbp2, Ppp1r37, Timm9, 2700049A03Rik, Aldh18a1, Sfswap, Gm4925,
Arl1, Setd1a, Pde12, Snrnp35, Smarce1, Zfat, Nucks1, Epc2, Lrpprc, Psmc3, Nhlrc2, Dclre1a, Slc25a25, Strbp, Oxct2a, Denr, Septin7, Wdtc1, Rps26, Tjp2, Gabarap, Tle6, Xpo7, Coa8, Bag5,
Rpl11, Calm1, Prorp, Zfp46, Ppie, Nudt3, Nufip2, Fyco1, Mtfr1l, H4c12, Ctnnb1, Eif4g2, Gars1, 9430015G10Rik, Tfap4, Aunip, Cap1, Tle4, Zdhhc6, Vti1a, Ddx42, Cdk12, Ccdc47, Ubc, H4c18,
Ubb, Atf4, Fuca1, H4c8, Eapp, Nudt13, H4c11, H4c14, Brf1, H4c2, Qrich1, Pprc1, Srsf10, Tmem42, Calm2, Ube2d3, Dicer1, Mfsd2a, Jup, Kctd9, Cdca2, Pithd1, Fbxo47, Rassf8, Macroh2a2,
H4f16, Poldip3, Hpcal4, H4c6, Crtac1, Hmgcl, H4c9, Cltc, H4c3, Tmcc2, Rdm1, Adam10, Flad1, Sp2, Prcc, Kmt5b, Commd7, Hnrnpr, Fbxo31, Zbtb34, Banp, Slc38a2, Naa38, Cyb5d1, Tpgs2,
AW554918, Selenon, Dnmt3b, Yju2b, Styxl1, Mdh2, Pnpla6, Slc25a39, Lypla2, Wdr77, Slc25a11, Rnf167, Atp5pb, Ccdc174, Gale, Polr2e, Plcb3, Nt5m, B9d1, Atp9a, Ciao3, Tti2, Gtf3c6, Zwilch, Tex14,
Rpl4, 1110004F10Rik, Fmc1, Hsp90ab1, Mbd2, Ilf2, G3bp1, Eef1e1, Ankfy1, Ppl, Ireb2, Rab5b, Rps7, Tle1, St3gal2, Hax1, Arhgef1, Pappa, Smarcal1, Syt3, Hs1bp3, Tmem115, Alyref2, Ttc41, Hsp90b1,
Zmat5, Uqcr10, Nsun3, Shfl, Nsun5, Lcorl, Exd1, Dab1, Chp1, Ccdc90b, Wasf2, Dars1, Dync1i2, Fubp1, Dnajb4, Czib, Eif4a3, Tube1, Pfn2, Fam229b, Znhit6, Smim30, Crls1, Rpa2, Ttc9b,
Ctdsp1, Aak1, Alg6, Phkb, Itfg1, Dffa, Hspa4, Dph5, Ppp3r1, Esrp1, Wbp2, Tax1bp3, Mei4, Emc6, Dcaf11, Tomt, Srsf7, Mycl, Lamtor1, Alms1, Htra2, Knl1, Slc39a3, Riox2, Mrps25,
Zcchc8, Ndufs5, Dyrk1a, Wnk1, Nlk, Kank2, Ttc9, Ndfip2, Krr1, Ube2q1, Zscan22, Rbm39, Prkcd, Phb1, Oxct2b, H4c4, Derl1, Rae1, Polr2a, Abhd2, Thnsl1, Med31, Enkur, 4930563E22Rik, Desi2,
Tmem54, Xpnpep3, St13, Snapc1, Stk11ip, Sh2d5, Ncoa5, Ric8b, Ltn1, Cdk5, Siah1a, Lsm4, Cic, Nr6a1, Mvk, Mmab, Neurl4, 2810408A11Rik, Ube2l3, Cenpb, Atp5f1b, Gnb2, Ctsf, Ndst1, Kcnc3,
Got1, Calcoco1, Slco3a1, Dmpk, Ccz1, Zfp335, Ctdp1, Vps37d, Slc25a19, Ndufs7, Iftap, Tsc1, Sugct, N4bp2l2, Mplkip, Lrp6, Cdk8, Usp5, Myo5b, Cdca3, Haus4, Unk, Srfbp1, B4gat1, Bltp2,
Tsn, Chd2, Ocel1, Grcc10, Tomm7, Pgm2, Ddx39a, Vcl, Samd12, Jazf1, Gpatch3, Dbr1, Tgds, Stard7, Tpm4, Proser3, Piezo1, Hspb6, Csnk1g2, Cep164, Grk6, Cnnm3, H4c17, Capn15, Ate1,
Zbtb44, Nbr1, Cox5b, Brca1, Tlx2, Slc6a9, Rexo2, Hspa8, 4833439L19Rik, Mmachc, Hsp90aa1, Ccdc163, Ctnnbl1, Ctu1, Bcl2l12, Atxn2l, Zc3h14, Mat2b, Fsip1, Ralgapa1, Rab29, Mia2, Med1, Dram2, Cept1,
Pierce2, Ccpg1, Slc29a2, Polg, Tsnaxip1, Sfi1, Ranbp10, Psmb6, Ywhae, Vrk1, Rps15a, Fcf1, Arel1, Trim59, Esyt1, Cenpc1, Smyd3, Mtf2, Faap100, Zpr1, Prr15l, Plxnc1, Phf12, Mitf, Dnajc27,
Ccng2, 2510039O18Rik, Taf5, Ints9, Hspe1, Hspd1, Hmbox1, Cfap20, Zfp354a, Wasf1, Taf13, Myef2, Ifrd1, Gfus, Cdc40, Txnl4a, Naa12, Cdc5l, Zmat2, Zdhhc14, Spdl1, Sfxn2, Scamp5, Rps29, Mrpl45,
Kbtbd7, Gtf2h4, Arl3, Rabac1, Cnot8, Bmp8b, Ulk2, Stard4, Fasn, Yme1l1, Stag1, Mastl, Ptbp2, Edrf1, Zfp354c, Psmd5, Prdx1, Ppp1r3e, Klf6, Dmac1, Zfp810, Rpgrip1l, Mob3a, Mfsd8, Izumo4,
Hsph1, Fto, Cc2d1a, Bcl9l, Brme1, Dnm1l, Dld, Coa6, Tia1, Pemt, Pde8a, Clpb, Mob3c, Gas2l1, Ap2s1, Wbp1l, Rraga, Rfx2, Plekho2, Med16, Eed, Prkab1, Nop14, Grk4, Cul3,
Bend4, Zfp382, U2surp, Setmar, Ddb2, Srprb, Phf5a, Mterf1b, Dlat, Cwf19l2, Btbd10, Aco2, Tbx6, Ppcdc, Clybl, Zranb3, R3hdm1, Mterf1a, Zcwpw2, Cherp, Azi2, Ano8, Tmem129, Tafa4, Tacc3,
Ptdss1, Nr2c1, Mterf3, Dnajc19, Zfyve1, Wdr12, Tubb4b, Smarcc2, Rpl35a, Mrps16, Iqcg, Carf, Pnkd, Mettl26, Gpcpd1, Dclre1b, Ap4b1, Aamp, Nudt1, Mrpl34, Txlna, Tmem258, Fen1, Ddx23, Vcpip1,
Tmem242, Mcph1, Gde1, Ctdsp2, Abhd18, Dynlt1b, Zmym1, Usp35, Suclg1, Kctd21, Cln8, Ciao2a, Akap11, Eef2k, Pkig, Map2k2, Lacc1, Ccdc122, Agbl5, Slc8b1, Rubcn, Nedd8, Leo1, Gmpr2, Cnot11,
Ccdc88a, Atf7, Sema4b, Rbbp8nl, Magi3, Katnal1, Cmtm6, Wdr6, Rps27a, Mrpl21, Ighmbp2, Dynlt2a2, Dynlt2a3, Clhc1, Ermardl2, Wdr7, Thyn1, Rpp30, Gsk3a, Acad8, Wdpcp, Tnpo3, Mrps24, Mdh1, Epb41l5,
Prkar1a, Golga7, Gm27021, Emc8, Cox4i1, Pld3, Mob1a, Gpr155, Asap3, 2310022A10Rik, Tysnd1, Sugp1, Mau2, Lrrc61, Abcb8, Uhrf2, Trip12, Fbxo36, Smg8, Crebrf, Amph, Zkscan2, Slc25a4, Mon1b, Vps33a,
Rpl31, Ripk2, Ccni, 2010109A12Rik, Rbm19, Mrfap1, Letm1, Rpl7a, Men1, Med22, Camk2d, Zfand2a, Trim65, Me2, Exo5, Sympk, Pcbd2, Foxa3, Dync2i2, Cox19, Gadd45b, Creld2, Alg12, Uspl1, Nktr,
Nagpa, Ddx19a, Rpl9, Prkci, Lias, Cul5, Slc3a2, Pds5b, Nrarp, Mxra7, Pafah2, Polr3e, Phip, Josd2, Id3, Zswim9, Lig1, Cth, Chchd2, Vps11, Kansl3, Slc31a1, Plk3, Fkbp15, Dusp5,
Dctn4, B230219D22Rik, Rpl18a, Gins3, Nfatc2ip, Sec11c
